# SOX10 (SRY-box transcription factor 10)

Organism: Homo sapiens
Source: ChIP-Atlas target genes
Method: ChIP-seq peaks within 1 kb of the transcription start site, averaged over public experiments; at most 1,000 genes are listed

Genes ranked by mean peak score (1000):
COXFA4, POLR2E, POLR3F, DZANK1, EEIG1, CACTIN, GOSR2, C19orf48P, TSN, FARSB, NVL, EFTUD2, DNAAF19, RWDD1, PSMD12, NUP85, SEC61B, ALG2, SLC35B1, HSPA9, DDX39B, MRPS7, GGA3, BLCAP, ZNF335,
SUPV3L1, VDAC2, PSMD1, RBBP5, NUP205, TMED1, PNO1, RPS12, HADHB, HADHA, PES1, RPL35A, DRC9, SPTBN1, PIN4, EXOSC5, BCKDHA, COX7A2L, COMMD1, CCT4, ICE1, PAK1IP1, C6orf52, TSNAX, UPF2,
SART3, ISCU, NME6, SUDS3, VCF1, MTNAP1, PLPPR1, ZRANB2, MBNL1, MYH14, PDAP1, BUD31, IPO13, PROSER1, NHLRC3, INPP4B, MAPKAPK5, TTC8, BAG6, RABL2B, AP3M1, ADK, PTGES2, SRD5A1, VTI1B,
LYRM4, FARS2, H3C6, SMC2, RPS23, ATP6AP1L, KANK1, PCBP1, RHOBTB3, STAM2, OSGEP, APEX1, UFM1, STAM, CAPRIN1, OARD1, USP1, RABGGTB, FAM186A, ATP5MG, PSMG2, CEP76, RPL21, ZNF576, IRGQ,
SLC25A10, GOLGA5, DGLUCY, SELENOF, HS2ST1, RPS27A, CLHC1, RABL2A, ANAPC7, EIF2S3, DCTN1, XPNPEP3, ST13, LIMCH1, RGR, GPSM3, MRPS5, NPFFR1, TBCK, AIMP1, SOX6, REXO1, RAD54B, FSBP, STK36,
RNF25, TMEM258, FEN1, PI16, SF3B3, COG4, FGD4, EXOSC4, C2CD4D, ACSS1, TM9SF1, RBKS, BABAM2, KCNH8, OAZ3, MRPL9, CDH19, DRC8, MGAM2, HSPA1B, RAD23B, ATL1, HOXA3, TAF9, RAD17,
AK6, DPH6, SLAIN1, PLA2G7, EIF4ENIF1, DCT, IFIH1, GCA, CDC73, PI4KB, CHAMP1, STK24, TMX4, RAB7B, SUCLG1, GAS7, LEPROT, LEPR, CD96, RTKN, AXDND1, RPS29, SKP1, LRR1, TBL1X,
C1QTNF1, TBC1D16, CNP, SH3TC2, GAL3ST4, COL9A1, ACTR10, OC90, RNF43, FCRLA, ARHGAP11A-SCG5, ARHGAP11A, MMACHC, CCDC163, GADD45GIP1, SMTN, OR7C1, OR7A5, NWD1, GBP2, ZNF608, KCNJ13, PAF1, TMEM71, PHF20L1,
CYTH1, CHADL, SAP18, PRR7, GORAB, RBM34, CPSF4L, UROD, HECTD3, RUBCNL, MTRNR2L8, DUSP16, VAX1, MRPL38, SRSF11, LRRC40, GLYATL2, ATP10B, ZKSCAN1, OR9G9, MEF2C, TMCC2, LYRM1, GTF3C4, DDX31,
SEC11C, PACSIN2, PDHX, APIP, TMPRSS7, SH3PXD2A, CHM, RPL7, RDH10, SPHK1, NUP214, MMP8, RPS10-NUDT3, RPS10, NFE2, SMIM40, USP6NL, CLDN24, GJB1, MYL10, PRM3, MRTO4, EMC1, RHOJ, CNPY2,
NCLN, FAM240A, CLDN22, SEC14L2, CDK2AP1, RTP4, CAPN3, MRGPRX3, MTRNR2L2, OXR1, FYN, PTP4A1, RALYL, BTBD3, NOXO1, PDE4D, PCDH9, CFAP410, GIPC1, B3GALT2, CHD8, TMEM117, ZCWPW1, MEPCE, LRP2BP,
MTF2, RTL9, CIMIP2C, AMZ2, SH3KBP1, ZNHIT1, PLOD3, FMN1, CD300LD-AS1, ITPK1, SNAI2, TNRC18, DMD, KMT5A, ANK3, PCLO, RPS24, OSBPL1A, CP, BEST1, CCDC43, RNF145, CARS1, ZCCHC4, TMPRSS5,
HTR3C, GLMP, LAMB3, ITGA6, ZNF383, ABCD3, MBNL2, MRPS23, BBS5, RPN1, LAMA4, ZNF24, DNAJC14, TRAF3IP2, ARRDC3, PWWP2A, NDUFA10, COL9A3, ALKBH5, SRC, RPL41, RBPJ, HR, WWOX, RNF186,
SMARCD2, MIA, GBA1, PCDH1, CCSER2, MEGF10, EIF3C, ZBTB38, NME1-NME2, NME1, PELI1, ARHGEF40, ALDH9A1, MET, SLC35B2, ASB2, BCL2L13, PDE4A, VMP1, PTRH2, CHI3L2, DHX36, LRRC45, CENPX, PAQR4,
TRIM50, ERMN, ZSCAN26, SSBP1, BICD1, SULF1, CSNK1G3, NUF2, CORO1C, IFT38, GTF2IRD2B, DYNC1H1, CLIP4, SLC39A14, NREP, GAPDH, ARID5A, MSL1, KIF25, CHN2, RCC2, OR2L2, PPP6R1, DRAP1, C11orf68,
SPCS1, GLT8D1, SETD1A, VARS1, CD36, PRRC2B, UFSP2, SPATA31A1, PDE12, TRAF3IP3, FOXP1, DIPK1C, SOX14, PAPSS1, FAM162A, MIX23, FZD1, ARSG, C7, RRH, MITF, INTS10, STARD13, PPDPF, IGSF10,
TCHP, BLTP1, KRTAP2-3, RNF13, DLC1, SH3BGR, EFNA1, NCALD, CPS1, NOVA1, HEXIM2, URGCP, UBE2D4, RHAG, WDR74, GRAP2, CREM, PRR4, UBE2I, GRHL2, TMPPE, GLB1, GFOD1, GARS1, EIF4H,
RPL27, BAZ2B, PPP2R2B, CPVL, HLCS, ANKRD28, SPRR3, SYNPO, RAD51AP1, FERRY3, LMNB2, GRK5, SHOC1, HIP1, CCAR2, RAB11FIP3, SLC11A2, HARBI1, GTF2IRD2, ATG13, PKD2L2, RPL26L1, FABP7, FAM180B, NEDD4,
ZNF81, PLXNB3, EN2, PCYT1B, SMARCE1, RBPMS, CRISP1, ATP2C1, UTP3, SOD3, KLHL21, CMSS1, PDE4B, PAXBP1, SLC33A1, HAGH, FAHD1, SLX1B, SLX1A, ENOX1, BOLA2B, BOLA2-SMG1P6, BOLA2, NEDD9, RP9,
LRRC37A3, ABCB4, AKAP12, ZBTB18, LRRC59, TLE3, KPNB1, VIRMA, ARHGAP17, CDYL, EPRS1, TACO1, SGTA, SPATA31A7, SPATA31A5, CLDN14, RDH11, NOX3, ZNF548, SF3A3, ANGPTL7, ZNF644, UPF3A, CLTC, SPART,
TBL3, ARHGAP18, NDUFS7, SLC22A23, GPNMB, ARSL, SFSWAP, SLC16A8, H2BC12, H2AC12, ALX1, NALCN, DCP1A, MTREX, DHX29, TBC1D17, AKT1S1, CS, CCR1, HGS, ARL16, TTC1, NELFA, PEX3, ADAT2,
SDK1, DSTYK, COL21A1, DCTN6, CTH, USP14, SPRY2, RAB7A, KANSL3, SMC3, SYT7, MAML2, SNRNP35, SPATA9, PARP9, DTX3L, RHPN1, UFC1, LMAN2, CMTR1, PSMF1, PDE4DIP, AVPI1, YEATS2, TUT1,
EFNB1, TEFM, ATAD2, SPATA31A3, EFCAB6, WDR36, FZD2, TTI2, S100A13, VTA1, NMBR, CALD1, SCNM1, LYSMD1, KIAA1217, TF, ARL14EP, SPNS1, DCLRE1B, AP4B1, ATP6V0E1, H4C3, NUDT15, PSMC6, TTR,
EIF4A3, ZNF668, ZNF646, SPATA31A6, SH2B1, INTS12, GSTCD, EIF3E, SELENOH, VPS50, HEPACAM2, CDIPT, DOHH, ABL2, SDHC, TRAP1, NAPG, COX16, H4C15, H4C14, PSMC3, PRELP, ANKRD54, FAT1, REXO4,
AKAP19, STRADA, FNDC3A, C6orf89, TESK2, RANBP2, PTK2, PSD3, E2F6, BRPF1, TOMM20, GSX1, CLCN3, NSA2, MRPL58, LRP12, GFM2, POFUT3, ATG101, PELATON, PRPSAP1, NOL11, ILF3, CLTRN, S100A1,
ZNF165, SH2D6, TENT4B, THOC1, HNRNPD, SNRPD1, ATXN7L2, CNN3, ERLIN2, STAT3, RPL38, LONP1, CATSPERD, ALG10B, ASF1B, ETV4, SMG8, STAMBPL1, MYO5A, BRF2, ANO3, TCF12, OPA1, CTNNA3, RXYLT1,
RFTN2, DPP9, IPO4, CTHRC1, NOMO2, ANP32E, ZNF407, SUPT7L, SLC4A1AP, CCDC59, RGPD2, RGPD1, FGFR2, CDK12, BCAR1, CWC25, KIFC3, STX16, ZGRF1, LARP7, PRDM10, DHX8, HSBP1L1, VANGL2, OGA,
GTF2H2C_2, ZNF76, METTL9, SAP30, GTF2H2C, ARL1, SNRPE, NFE2L2, ATXN2L, YJU2B, TMEM101, RGS3, GNAL, TSFM, PIKFYVE, SEC14L1, CD300E, SLC44A1, ECHDC1, KIAA1755, PRR5L, FRA10AC1, TDRKH, KIAA0319, STX18,
FAF1, LSG1, TP53BP1, COIL, POLR1H, DNAL4, CCNC, NUP42, MFHAS1, INO80C, TANC1, ETNK1, USP36, NOL8, CENPP, CDC42EP3, P2RY12, GPR21, EIF3B, FNIP2, UBQLN4, LAMTOR2, TATDN3, NSL1, PGBD2,
SPHK2, RPTOR, RPL18, NBN, UCHL5, RO60, ELAVL4, MIMS2, FAM228B, ZBTB45, MTBP, MRPL13, AHCYL2, ZC3H6, MCOLN1, FRG1, SLC25A32, DCAF13, TNFRSF14, GRHL3, PDXDC1, CCNL1, NOMO3, TRMO, KCTD5,
FAM222B, ZBED8, SLC35E2A, RAD52, DDX41, FBXO8, CEP44, GNB2, THOC5, NUFIP2, CSGALNACT2, C19orf53, TOMM22, ASH2L, ERGIC1, MYBL1, KAT7, ST7, NHLRC2, DCLRE1A, SDHAF3, MBP, SNX17, EIF2B4, DDX3X,
CLPB, NDUFS3, KBTBD4, ITFG2, DPYSL2, MED23, PDIA4, COX7A2, ADGRF1, TRIP4, TIMM9, SURF6, KIAA0586, PRKDC, MCM4, SEPTIN9, RPS7, ULK4, GABPB2, KLHL5, TRIM34, PPP5D1P, CALM3, NUP153, NAGLU,
EIF2D, EEF2K, RAD51B, WDR45B, MRPL45, MRPL44, AARS2, GTF2H4, VCPKMT, FUS, UFD1, TAB1, KDSR, CDC45, UQCC4, PPP1R1C, HIPK3, COG2, YTHDF2, RNF213, FYB2, SRF, TJP3, HDAC9, BMS1,
TIMM50, SLC35E2B, UBE2Q1, SPAG9, MRPL21, IGHMBP2, SLC7A11, HDAC11, ANKRD6, ZNF212, PGC, NAT10, ATR, HLA-G, ZNF609, GTF3C5, FGFBP2, DHX16, LTBP1, MYL12A, LAMP1, TDP2, SF3B6, UQCC6, ACOT13,
SMG5, HEXIM1, RBM28, RNF187, MTMR9, CABLES2, DNMT1, CDK5RAP1, MOB4, CENPBD1P, CDK5RAP3, TMEM248, DGAT1, POLG, AMOTL1, KLHL20, CYCS, RAPGEF4, ACBD4, IQCH, AAGAB, SETDB2, DHX40, MAZ, COPS4,
ARMC8, NUB1, GTF3C3, CCDC88A, UBE2F, TSSC4, POLR3B, WASHC5, NSMCE2, USPL1, HMGB1, USP31, WASHC2A, GGNBP2, ZCCHC3, WDR11, EIF3D, TSC1, INTS5, GFI1B, AKT3, MEMO1, BRWD1, FRMD3, ENDOV,
ARL8B, TRPM1, RRM1, RBSN, DCXR, SIRT6, DDX18, ARMH3, ANKRD24, DHX15, LSM5, YY1AP1, TSEN54, NCK1, GCLC, DAP3, CASKIN2, PKD1, NOC3L, GGA1, KLHL4, TFAP2A, ITGB3BP, EFCAB7, OPRD1,
MRPL3, ALG10, MRPL42, AKR1B1, U2SURP, FAM133B, SLC36A1, CLASP2, DPH2, CCDC124, ART3, APC2, WDR70, THUMPD1, RTTN, PNPT1, TIMM44, RBL1, SOX5, H4C8, ABCA3, SLC23A2, PTK6, PRKCI, PKIA,
ZNF3, LUC7L2, SIRT4, ATP5MC2, TAF15, SERPINF1, NFATC2, PPARGC1A, MITD1, TMEM242, UIMC1, PARVB, COMMD6, CCDC174, TIGD5, PCNA, EEF1D, CHKA, CABLES1, ADGRL1, TBC1D19, SRRT, ZBTB25, ZBTB1, SLC39A3,
ZNF397, SDR39U1, HTR5A, COMMD2, TBCD, NOL12, FMC1-LUC7L2, FMC1, VPS13B, LAMTOR5, NUCKS1, CXXC1, SEMA6A, DPY19L4, SSNA1, ANAPC2, TSLIG3B, TUFM, DDX1, ANO6, AATF, SSBP2, SERPINA12, DTD2, LOC112694756
